# ATPase inhibitor activity

Organism: Nakaseomyces glabratus CBS 138
Source: Gene Ontology annotations
Aspect: molecular function
Evidence codes: IEA electronic annotation

Binds to and stops, prevents or reduces an ATP hydrolysis activity.

Genes annotated directly (1):
- CAGL0J09262g: enables, IEA

Identifier: GO:0042030
Synonyms: adenosinetriphosphatase inhibitor
Parent terms: is a molecular function inhibitor activity
